microRNA set: UNG
Species: Homo sapiens
Database: miEAA, NPInter mature

microRNAs (3):
hsa-miR-125b-5p hsa-miR-129-2-3p hsa-miR-28-3p
